Microcebus murinus: curated Gene Ontology annotations
Source: UniProt-GOA
Evidence codes: ISS sequence or structural similarity

ATP hydrolysis activity (molecular function, GO:0016887)
- CFTR (Cystic fibrosis transmembrane conductance regulator): enables, ISS

D1 dopamine receptor binding (molecular function, GO:0031748)
- CAV2 (Caveolin-2): enables, ISS PMID:15569306

aspartic endopeptidase activity, intramembrane cleaving (molecular function, GO:0042500)
- PSEN1 (Presenilin-1): enables, ISS
- PSEN2 (Presenilin-2): enables, ISS

bicarbonate transmembrane transporter activity (molecular function, GO:0015106)
- CFTR: enables, ISS

chloride channel activity (molecular function, GO:0005254)
- CFTR: enables, ISS

chloride channel inhibitor activity (molecular function, GO:0019869)
- CFTR: enables, ISS

chloride transmembrane transporter activity (molecular function, GO:0015108)
- CFTR: enables, ISS

intracellularly ATP-gated chloride channel activity (molecular function, GO:0005260)
- CFTR: enables, ISS

oxysterol binding (molecular function, GO:0008142)
- CAV1 (Caveolin-1): enables, ISS

zinc ion binding (molecular function, GO:0008270)
- TES (Testin): enables, ISS

Notch receptor processing, ligand-dependent (biological process, GO:0035333)
- PSEN2: involved in, ISS

T cell costimulation (biological process, GO:0031295)
- CAV1: involved in, ISS

amyloid precursor protein metabolic process (biological process, GO:0042982)
- PSEN1: involved in, ISS

amyloid-beta formation (biological process, GO:0034205)
- PSEN1: involved in, ISS
- PSEN2: involved in, ISS

bicarbonate transport (biological process, GO:0015701)
- CFTR: involved in, ISS

caveola assembly (biological process, GO:0070836)
- CAV2: involved in, ISS PMID:12633858

cellular response to cAMP (biological process, GO:0071320)
- CFTR: involved in, ISS

cellular response to forskolin (biological process, GO:1904322)
- CFTR: involved in, ISS

chloride transmembrane transport (biological process, GO:1902476)
- CFTR: involved in, ISS

endoplasmic reticulum calcium ion homeostasis (biological process, GO:0032469)
- PSEN1: involved in, ISS

endoplasmic reticulum organization (biological process, GO:0007029)
- CAV2: involved in, ISS

intracellular pH elevation (biological process, GO:0051454)
- CFTR: involved in, ISS

male meiotic nuclear division (biological process, GO:0007140)
- ASZ1 (Ankyrin repeat, SAM and basic leucine zipper domain-containing protein 1): involved in, ISS

membrane hyperpolarization (biological process, GO:0060081)
- CFTR: involved in, ISS

membrane protein ectodomain proteolysis (biological process, GO:0006509)
- PSEN1: involved in, ISS

mitochondrion organization (biological process, GO:0007005)
- CAV2: involved in, ISS

multicellular organismal-level water homeostasis (biological process, GO:0050891)
- CFTR: involved in, ISS

negative regulation of DNA-templated transcription (biological process, GO:0045892)
- TWIST1 (Twist-related protein 1): involved in, ISS

negative regulation of cell population proliferation (biological process, GO:0008285)
- TES: involved in, ISS

negative regulation of endothelial cell proliferation (biological process, GO:0001937)
- CAV2: involved in, ISS

obsolete mitochondrion-endoplasmic reticulum membrane tethering (biological process, GO:1990456)
- PSEN2: involved in, ISS

obsolete vesicle docking (biological process, GO:0048278)
- CAV2: involved in, ISS PMID:12743374

positive chemotaxis (biological process, GO:0050918)
- MET (Hepatocyte growth factor receptor): involved in, ISS

positive regulation of dopamine receptor signaling pathway (biological process, GO:0060161)
- CAV2: involved in, ISS PMID:15569306

positive regulation of endothelial cell chemotaxis (biological process, GO:2001028)
- MET: involved in, ISS

protein processing (biological process, GO:0016485)
- PSEN1: involved in, ISS

receptor internalization (biological process, GO:0031623)
- CAV1: involved in, ISS

regulation of calcium import into the mitochondrion (biological process, GO:0110097)
- PSEN2: involved in, ISS

regulation of canonical Wnt signaling pathway (biological process, GO:0060828)
- PSEN1: involved in, ISS

regulation of neuron projection development (biological process, GO:0010975)
- PSEN1: involved in, ISS

response to endoplasmic reticulum stress (biological process, GO:0034976)
- CFTR: involved in, ISS

semaphorin-plexin signaling pathway (biological process, GO:0071526)
- MET: involved in, ISS

skeletal muscle fiber development (biological process, GO:0048741)
- CAV2: involved in, ISS

sperm capacitation (biological process, GO:0048240)
- CFTR: involved in, ISS

spermatogenesis (biological process, GO:0007283)
- ASZ1: involved in, ISS

transepithelial water transport (biological process, GO:0035377)
- CFTR: involved in, ISS

transposable element silencing (biological process, GO:0010526)
- ASZ1: involved in, ISS

vesicle fusion (biological process, GO:0006906)
- CAV2: involved in, ISS PMID:12743374

FAR/SIP/STRIPAK complex (cellular component, GO:0090443)
- CTTNBP2 (Cortactin-binding protein 2): part of, ISS

Golgi apparatus (cellular component, GO:0005794)
- PSEN1: located in, ISS

Golgi membrane (cellular component, GO:0000139)
- PSEN1: located in, ISS
- PSEN2: located in, ISS

aggresome (cellular component, GO:0016235)
- PSEN1: located in, ISS

apical plasma membrane (cellular component, GO:0016324)
- CFTR: located in, ISS

caveola (cellular component, GO:0005901)
- CAV2: located in, ISS PMID:15703204
- CAV1: located in, ISS

cytoplasm (cellular component, GO:0005737)
- TES: located in, ISS
- CAV1: located in, ISS

dendritic spine (cellular component, GO:0043197)
- CTTNBP2: located in, ISS

early endosome (cellular component, GO:0005769)
- CFTR: located in, ISS
- PSEN1: located in, ISS

early endosome membrane (cellular component, GO:0031901)
- CFTR: located in, ISS
- PSEN1: located in, ISS

endoplasmic reticulum (cellular component, GO:0005783)
- PSEN1: located in, ISS

endoplasmic reticulum membrane (cellular component, GO:0005789)
- CFTR: located in, ISS
- PSEN1: located in, ISS
- PSEN2: located in, ISS

endosome (cellular component, GO:0005768)
- CAV1: located in, ISS

extracellular region (cellular component, GO:0005576)
- WNT2 (Protein Wnt-2): located in, ISS

gamma-secretase complex (cellular component, GO:0070765)
- PSEN1: part of, ISS

growth cone (cellular component, GO:0030426)
- PSEN1: located in, ISS

late endosome membrane (cellular component, GO:0031902)
- PSEN2: located in, ISS

lysosomal membrane (cellular component, GO:0005765)
- PSEN2: located in, ISS

membrane (cellular component, GO:0016020)
- CFTR: located in, ISS
- PSEN1: located in, ISS

membrane raft (cellular component, GO:0045121)
- CAV1: located in, ISS

mitochondria-associated endoplasmic reticulum membrane contact site (cellular component, GO:0044233)
- PSEN2: located in, ISS

mitochondrial inner membrane (cellular component, GO:0005743)
- MT-CYB (Cytochrome b): located in, ISS

mitochondrion (cellular component, GO:0005739)
- PSEN1: located in, ISS

neuron projection (cellular component, GO:0043005)
- PSEN1: located in, ISS

nucleus (cellular component, GO:0005634)
- CFTR: located in, ISS

perinuclear region of cytoplasm (cellular component, GO:0048471)
- CAV2: located in, ISS PMID:18081315

pi-body (cellular component, GO:0071546)
- ASZ1: located in, ISS

plasma membrane (cellular component, GO:0005886)
- CFTR: located in, ISS
- PSEN1: located in, ISS
- CAV1: located in, ISS

plasma membrane raft (cellular component, GO:0044853)
- CAV2: located in, ISS PMID:15569306

recycling endosome membrane (cellular component, GO:0055038)
- CFTR: located in, ISS

synapse (cellular component, GO:0045202)
- PSEN1: located in, ISS
